# JHH-2

Organism: Homo sapiens
Source: Harmonizome dataset Klijn et al., Nat. Biotechnol., 2015 Cell Line Gene Expression Profiles
Set type: cell line
Association: gene-cell line associations by differential expression of gene across cell lines
Measurement: gene expression by RNA-seq

cell line derived from liver (Cancer Cell Line Encyclopedia)

High expression (1100):
NAPEPLD, LOC100294033, TCAF1, TPST1, SRRM3, DNAJB2, HECTD3, ACOX3, LAMP2, POMT2, PGM2L1, ARHGEF40, DGCR2, CFAP221, MYSM1, ASL, SLC9A6, HIP1, HIF1A, GPRC5B, MMP24, CD151, MOSPD1, TM2D1, GNG12,
NEXN-AS1, GNAZ, CLIP2, ZFYVE1, SLC12A9, ATP2B1, ZYX, MN1, HIF1A-AS2, DDAH2, SELENOM, IQUB, PJA1, ATP2B1-AS1, GDPD5, TOLLIP, MOSPD3, LEPROT, PCYOX1, CYB5R3, FAHD1, MTMR3, SLC2A13, LSS, AJUBA,
SYNPO, ABCD1, TMSB4X, NEXN, RHBDD2, LTBP1, SLC4A2, IL13RA1, NSDHL, CTSZ, NCK2, RNF215, CYP51A1-AS1, SPATS2L, NFIA, SBSPON, RTN2, ACHE, CD99L2, MDGA1, LOC100507507, GRB10, FBLIM1, CHIC1, BOK,
IQCK, NF2, MAP3K7CL, ATP13A3, XIAP, MAGT1, PNPLA3, FBXO2, TMEM248, MORC2, TAOK2, RASSF4, PTPN4, RNF185, TNS1, ZSWIM4, MRTFA, STK17A, NME7, PHETA1, MSN, HDAC8, SACK1G, AREL1, CDIPT,
ATP7A, ADGRG4, RTKN, TMEM185A, MICAL3, CNPY4, ZC3H7B, TRAM1, RHOBTB1, LOC100132215, EHBP1, LIMS1, MVD, PPM1B, MUM1, ITGAV, DAB2, GPAM, MIR1281, LINC01278, SPIN4, TGFB1I1, UBE2H, DYSF, HPD,
PCSK4, PLXNA3, EFNB1, PITPNM3, BMPR2, C6orf47, TBR1, IKBKG, LMO4, SLC5A10, TGFB2, PTPRF, IL18BP, MBLAC1, STX4, CRYZ, ACOT2, ZDHHC17, GSTM4, ABCB8, DENND10, LRRC41, DUSP18, RHBDD3, LARP6,
ZNF358, RTL8C, MAST3, LOC692247, CLCN4, WWC2, NBEAL1, CLTCL1, FITM2, TPST2, FBXL13, TUBA4A, PMEPA1, LRRFIP1, PEX26, LPIN3, URGCP, SLC10A3, RCC1L, TOGARAM1, LMNTD2, CYP51A1, DAPK3, SUN2, TAX1BP1,
TEX28, AGFG2, TMEM127, ANO6, SMURF1, DENND11, GAS6, JAK1, SPON2, ERF, ABHD4, VPS37D, PIAS4, EXOC6B, ARMC10, SEZ6L2, UTRN, NRL, ARFGAP3, KIF3C, GALNT10, DCBLD1, ATRX, LOC100288846, SMAD7,
LSMEM1, RNASE4, KIAA0930, CRCP, PPARA, SPECC1L, ARHGEF18, MPP1, ZNF558, CARD10, PLCE1, IFT54, TFIP11, RNF121, MEX3D, COL4A4, SLC25A43, MYADM, C1QL4, GOLIM4, BAIAP2L2, TMBIM1, ATP1B1, TRIM36, VPS9D1,
SPOCK1, MEGF8, PRPS2, YPEL5, MAPK12, ARHGAP5, DECR2, MMP11, TGFB1, FASTK, MIR4653, MLH3, ZNF777, PSMC2, GCC1, MYH9, LOC286437, ROR1, LZTR1, LGR4, SPTBN1, ACSS2, ARSA, TYMP, LOC155060,
ANG, UCKL1-AS1, YWHAG, DCUN1D3, IGDCC4, DCAF4, ONECUT2, ABTB2, NEDD9, TBC1D25, SELENOO, IL32, PGAP6, EXT1, C19orf25, KANK2, CTIF, PIGK, LOC100506472, APOL2, TBC1D8B, CHPF2, CD59, LIMK1, LDLR,
CD101, LRRC37A3, C3, HSPG2, MBTPS1, ARHGAP21, ZSCAN26, PXDC1, MICALL1, CERS2, GPR108, ANO8, CDC42EP1, ITGB1, PAPLN, ZNF425, ZNF408, BBS12, LEPR, ZKSCAN1, KLF7, DYNC2I1, ACTR3C, DOCK6, FANK1,
GLS, EVI5L, TSPAN6, PNMA1, WDR44, PLEKHH2, ASCC2, NAGPA, MECOM, PDE5A, CHM, GALNT1, TM2D2, PHRF1, PALS2, VAMP7, SULF2, DCAF5, AP5Z1, CHID1, WWP1, ARHGAP5-AS1, PACSIN2, KLHL36, PIK3IP1,
WIZ, SLC7A7, CIC, CEP89, MICALL2, FAM135A, KIFC2, MARCHF2, APBA3, SCARNA17, NBPF1, MAVS, PLIN4, PLCXD2, SCAMP4, ACMSD, EVI5, GLIPR1, RBM41, SARAF, MAPK8IP3, LRP10, NUBPL, FAM3A, ADAM9,
HYI, APLF, SPG7, ZNF500, FLNA, ARHGAP35, GALNT2, SBF1, IFFO2, LRIG3, MTMR9LP, IRGQ, MIR647, SYT12, DNAL1, ADAT3, TMEM120A, TTYH3, NCF2, DENND10P1, KIAA0319L, ZNF862, CEMIP2, LDLRAD2, TEAD2,
EEPD1, LINC00652, TP53INP2, AMER1, MAFK, PLS3, DIP2B, ABCC6, FUT8, RAB11FIP5, FBXO31, LRRC75B, C1S, C22orf23, YKT6, CYTH2, SPTBN5, TRMU, ADCK5, LFNG, ZKSCAN5, EFCAB12, PTCHD3P1, RHOU, TAB1,
SLC66A3, FAM199X, SAMD4A, EPHB4, ZNRF2P1, ENAH, CASKIN2, LOC100507419, MVP, TMEM65, LIMS2, UGDH, RAB11FIP1, TCEAL1, LOC653160, ATRN, R3HDM4, LMAN2L, ZMYND11, NUB1, RAB11FIP3, ARL15, RHOC, CRY2, CNOT4,
UBOX5, MT-TP, C8G, NR1H2, KATNIP, LOC642852, GTF2I, VASP, RAP2C, ACAA2, ABCA1, TMEM200B, IQCE, IFT43, RRBP1, ZNF444, CTSA, DCTN1, ATP8B3, WDR91, NAGPA-AS1, VTN, TMEM164, AP1S1, CD99,
CCDC88A, CNOT12, CEMIP, ARFGAP1, C4A, BRAT1, KIAA1671, SZT2, MAPK8IP2, LRRC61, C4B, ZNF205-AS1, TES, ABHD17A, SERPINE1, CASK, ESS2, ATOSB, SNX12, UBE2Q2P1, LOC100129550, QKI, APOL1, VPS16, DNAJC22,
ENPP1, TMEM184B, CES2, CCDC157, ANKIB1, HSD3B7, MIR671, BET1L, CETN2, PNPLA8, SPEG, PAOX, TSC22D4, C4B_2, GNAI1, MED10, CLDN1, NCOA4, MICAL1, AGPAT4, TM9SF1, PATJ, SMPD1, ZNHIT1, TMEM44,
EP300, RBBP9, TMEM150A, PC, UBL4A, KCTD21-AS1, PCNX1, MAP3K10, MIR4800, LAPTM4A, JOSD1, UBR3, MAPK8IP1, SOD2, CDK14, SLC25A18, KIAA1549, C5, ZSWIM5, MAPK11, EOLA1-DT, JCAD, MYO9A, CD58, CMTM1,
ZFAND2A, ADCK1, ARL4A, AJM1, ZNF75D, MED16, NEK11, AKAP6, LOC100093631, SLC30A1, PDLIM7, FGGY, TMEM140, EGLN3, DST, PTGFRN, KCTD17, ZNF449, PLCG1, OLFML2A, LOC100505951, ST3GAL1, ZDHHC1, EXT2, STK11IP,
JOSD2, CROT, ARID4A, ATP2C1, DPP9, GPC1, MPST, MKLN1, RIC8B, C8orf82, ATP11C, ZNF503, PTPRK, AHR, FHOD3, ZMIZ1, A4GALT, SLC35B4, DSTN, EPS8L2, LOC440028, DUSP8, DPY19L1, FHL3, LDAF1,
ZNF74, PSMD13, PIGZ, CAMK2N1, ATG14, DPP9-AS1, ZDHHC8, SPSB1, COL27A1, ACTN1, SPON1, MFSD1, DNAJB1, DGCR6L, FAM13A-AS1, NFE2L3, PPM1L, MTMR11, NUP50-DT, ANO10, UFD1, CDK5, ZC2HC1A, SEL1L, FLOT2,
MIR4743, FHIP2A, BCL3, RNF216P1, NUAK1, FUT8-AS1, RBFOX2, EXTL3, UBE3C, MCOLN1, SNAI1, ZFP41, MAP7D3, BAG6, ATG9A, FBXO44, DIP2C, GNB1L, CCS, KLC4, TSC22D3, FNDC3B, IL17RA, MB21D2, PACS1,
SPTAN1, ZBTB7A, MAPKAPK2, CA5B, PHTF2, EPB41L5, RNF216, SPACA6, PPP2R5B, DMWD, PVR, PRICKLE4, CSRP1, C19orf12, IDS, CDKL5, BAIAP2-DT, TPM1, NEU1, HBP1, ECHDC1, TMEM63B, AP2A2, CHST12, KCTD21,
JAZF1, COL4A3, CUX1, PRDM11, PNPLA6, NPR2, ZNF668, SLC2A6, SMTN, FBN1, BANP, DNAAF4, MIR637, GP6, ATP10D, TPGS1, HSPB1, SPATA1, DCDC2B, SMOX, CBY1, RDH10, PON2, PSMD10, VPS13B,
DHCR24, GPR161, FAM185A, WLS, MIR1915HG, RELL1, GUSBP11, TRAPPC14, SLC3A1, MYO15B, TRIM56, HDAC10, DNAH7, TMEM217, MAPK7, KCTD7, ST20-AS1, CACNA1G, RASSF7, FBLN1, CUL1, SPEF1, MICAL2, SEMA4F, EPAS1,
LOC100507460, SEC23A, MAPK1, MIR3615, ATG4A, DAD1, SOX12, LOC100652925, PLEKHG3, PPP6R2, ATF2, PPP1R3B, MTCP1, TSSC4, RAB2A, PLXNB3, SDC3, TAGLN, COMMD9, DMTN, GLIPR2, ZDHHC7, TM9SF4, NUDCD3, POFUT2,
USP35, ELMOD3, LOC100287944, TBC1D22A, ELFN2, P3H1, ENKUR, C2, SERINC1, USP24, FAM177A1, STK36, IPO13, DNPEP, LIMK2, NUCB1, BCORL1, AKR1C3, SIRT6, RHBDL3, SMARCA1, RNF11, TNNT1, MXD4, TNK2-AS1,
TMLHE, PRKAB2, ADM2, KDELR1, MAPRE3, UST, RBCK1, SCO2, EPB41L4A, RNF24, EPHB2, MACF1, SOCS6, SEMA6C, SNX33, ANKRD13C, CCDC93, EFNA2, GIGYF1, FSTL3, SGPP1, NAA60, MXD1, LPIN1, ANKS3,
DNAJB9, PABIR3, PITPNM2, SRPK2, PI4KA, LRWD1, TM4SF1, LGALS1, ZFYVE26, ZNF205, MIR2110, CD24, SNTA1, ENOX2, ANKMY2, SOS2, HECTD1, MBOAT7, TLCD4-RWDD3, PLOD3, TEP1, LPP, TOM1L2, DEF8, GAS2L1,
SIRPA, PIGQ, BTBD7, LMCD1, AMACR, HOMER3, VKORC1L1, USP33, HGD, SMCR8, VCL, SPMIP4, MAP1LC3B, C2orf72, GNA11, SANBR, CCN2, GRK5, LOC100505991, RTCB, C1QL3, ZFP36L1, NBPF12, TRIP6, ZNF282,
PANK1, FAM227A, LOC644936, DISP2, ZNF786, MAP4K3, NEMF, RPS6KA2, TBC1D20, SESTD1, STEAP3, PLEKHA1, ALS2, MYLK-AS1, PGPEP1, PLPPR2, GET3, ADAMTSL5, SMG5, SGMS1, LAMB1, NFIX, ACTN4, ITSN1, P4HA2,
LINC00997, RIC8A, FAM50A, PRX, CAPZA2, MTM1, EPHX1, CREB5, EIF2AK3, BTBD19, AKAP13, TRIM24, COL12A1, ZGPAT, JAG1, TOP3B, DYRK3, DHRS7, PAPSS2, C1QTNF3-AMACR, SIRT3, B4GALT2, MIDEAS, APC2, DAPK2,
SNAP29, MIR639, ZNF3, PKDREJ, KIF16B, ORMDL3, RDH11, TUFT1, ILK, PPP4C, SLC35F5, MYLK, MLLT11, PURB, SLC6A9, KLHDC10, AP4M1, ORAI2, NSFL1C, PSME4, CD2BP2, PIP5K1C, RGL4, RAB43, INKA2,
FOXD2, TLE1, TCF20, LOC100286925, ZNF746, RALB, HSD11B1L, RETREG2, DLGAP4, DNAJB4, GNB2, PKIB, MIGA1, MIR22HG, FAM13A, DOCK4, MFAP4, PLSCR3, TOM1, APMAP, HSPA1L, LOC100506136, RTEL1, TANGO2, HIBADH,
CERCAM, EEIG1, ANKRD6, TRIP10, HKDC1, ADAM32, OCRL, AP3D1, TRIM35, SLC25A14, PORCN, HIVEP2, CPQ, SOX4, TTC28-AS1, MIA2, SGK2, HERC3, ZNF281, FAM234A, CCDC126, UCKL1, GADD45A, MUC3B, RBM44,
SNAPC1, RASD2, ATP6AP1, EDEM2, ALAD, SHROOM1, MORC4, PIK3C2A, EEF2K, PTPN21, PLXNB2, TMEM185B, PPP1R12C, PPP2CB, PGM1, JKAMP, TMUB1, FBXO17, PHKA1, SQLE, RUNDC3B, INSIG1, LMF2, MARK4, ATP8B5P,
MT-ATP8, CCDC9, FRK, KIAA0513, PNMA2, ARMC9, BCR, VSIG10L, B4GALT4, ST3GAL2, MORC2-AS1, PTPA, MMP25, ABCC10, PCNX4, BLOC1S3, NINJ1, UBTD1, LINC00933, AAMDC, PHLDB1, LMNA, USP47, NR2F1, STAMBP,
TNFSF10, CDR2L, SNX7, PTPRH, ARHGEF6, ARID5B, SLC29A4, TSPAN18, OPN3, GHDC, TTC28, SLC30A4, TMEM260, PTDSS2, UBXN6, NPTXR, GYS1, FNDC5, SNTB2, SLC35F6, PLOD2, CELF3, LHB, ASPHD1, MBNL1-AS1,
ZCCHC14, ANKS1A, ABAT, NCOA2, FADS3, HACD2, KIAA1549L, TMEM184A, SACS, SLC17A7, SLC35E4, GOPC, ZBED1, LPCAT1, THOC2, ZSCAN21, ARHGAP1, RNF115, CCDC71L, IGSF3, MKLN1-AS, COLGALT1, LINC03124, TAF6, TNC,
ZFTA, REPIN1, SLC49A4, NES, THBS1, KMT2E, KLHL7, FRS2, RRAS, PAQR5, SLC25A23, RHBDF1, TCF7L1, OTUD1, CNPPD1, EBF4, SLC38A6, LRRC8E, CEP112, UNC5CL, TTC38, DZANK1, SND1, SSBP3, EME2,
FAM220A, OLFM2, FUCA2, PTTG1IP, CXXC5, GALNS, PNPLA2, GPR157, SELENOP, PHKA2, CAP2, BMI1, B3GNT9, TSSK6, TRAF6, BRSK2, MED12, BLVRA, SLC12A7, GSDME, PBDC1, PGRMC2, DRG1, LOC100131373, TUBGCP6

Low expression (498):
RBM4, VPS33B, LOC100507217, MRPS11, MRPL46, SLC7A1, BNIP1, IGF1R, GLRX5, ZNF710, EAF2, TICRR, ATP5MC1, AP3S2, HDDC3, TSEN15, ZNF354A, EME1, MRPL58, STAB1, COX5A, LRRC28, SLC25A36, NPHP4, ARPIN-AP3S2,
RPL32, SNORD69, TTC23, H2AZ1, ANAPC5, EED, SLC6A6, ANKRD27, POLG, RPL24, ATG3, TP53I13, PAPOLA, SRBD1, MRPL57, MAGOHB, LINS1, CMSS1, FANCI, CNOT8, MRPL10, PTGES3, NDUFAB1, RPL11, TRMT10C,
ALYREF, QTRT2, RPL37A, GAS5-AS1, BLM, CENPP, CENPK, PRC1-AS1, RMP64, YARS2, SURF2, SPICE1, NT5DC2, ASB7, GAPDH, TMA16, PTPN2, PRC1, DTNBP1, ATP5MJ, MIRLET7D, RBM18, NME1, RPL15, RPA2,
FERMT3, RBM14-RBM4, COPS2, CENPH, ABHD15, RHNO1, CHRNA5, EXOSC2, PHB2, MRPS23, GPN3, MXD3, RPL7A, RPL38, SNRPA1, SNORD20, IPO8, FLJ23867, DHODH, JTB, NECAP1, MEF2A, MIF, CIT, GAS5,
SNORD101, SLC7A5P2, QSOX1, TFDP1, ELP6, RPL29, NEMP1, MPI, PPCDC, GTPBP8, LOC256880, RFC5, NAA50, SET, RPL14, DDX55, C12orf57, UBAC2-AS1, MRPL27, MINAR1, SLC15A2, SIVA1, LOC284023, TAF4B, OXNAD1,
WARS1, MIF-AS1, CFAP20, RACK1, NARF, UBE2T, STK24, SLC4A5, DLG2, SLC45A4, EXOSC9, RPS6, ABR, THAP9-AS1, VEGFB, LOC728715, RMI2, LSM3, PA2G4, NOP14-AS1, TOMM5, MZT1, ANP32B, NUDT21, FANCD2,
NACA, NUP37, VAC14-AS1, SELENOH, PYCR1, MTHFD2, RPP25L, GABPB1, PAXX, RPL26, MRPL12, LGALS8, TAF15, RAD51AP1, RPL10A, RUMY1, TOMM70, POP5, SNRPA, POLD3, ZSCAN12P1, TBP, INPP5B, SRSF9, PAICS,
RAN, MCM3, TMEM106C, KRAS, NPM3, NDUFB1, DCLRE1A, PTTG1, NDUFAF8, U2SURP, RPL23A, RPL21, RPL23, RPL37, CWC15, SUMO2, KIF15, VPS11, BRCA1, APTX, KLHL12, NME1-NME2, MRPS25, MED7, MKS1,
TUBGCP3, NUP58, DDX28, CRNDE, EIF4A3, EMG1, DLX2, PRIM1, TMEM126A, EXOSC7, EXOSC8, SEC22A, ACRV1, RPL4, AGAP2, MTIF3, NUSAP1, C2CD5, GPR180, LOC100287042, CFL1P1, UBR7, PPAT, ZBTB11, CNOT10,
RPL19, BRIP1, NOL11, VRK1, CMAS, MRPL3, XRCC3, DNAJC19, AGAP2-AS1, ENOSF1, NHP2, MRPL20, EIF2B1, MREG, RPS15A, FGF7P3, ALG10, TMEM128, RPS8, SKA3, COPS7A, SRP68, TAF9, ULBP3, RFT1,
CEP76, HMBS, PCNP, FANCD2OS, MNS1, PPT1, PHF8, SLC25A19, MRPL21, RBL2, TIMM8B, TMPO, ITFG2, ZCCHC8, RAD51, GNL3, SNRPC, GPBP1, NPIPB5, ARPC5L, MLF1, BRCA2, AEN, CCDC43, C11orf65,
DPY30, RPL34, RPL27, TADA2A, ELF4, THYN1, PAK6, CINP, NSUN3, PTPN18, MIR1178, RPL31, TRMT112, DIMT1, CNBP, GUF1, CHRNA3, PPIF, NABP2, HMGB2, HINT2, SNORA7A, MIER2, POC1A, NCAPD2,
RPS24, METTL23, PRO0611, TSFM, MRPL16, TMED3, YEATS4, JAGN1, ARHGEF19, KNTC1, GLIPR1L1, ENTPD3, TSR2, PDS5B, LOC100507316, CFAP68, MRPS31, EXOSC3, CDH26, YBX3P1, NXPE3, NDC80, NPIPB4, DCPS, ATP5ME,
PYROXD1, CDT1, ZNF586, RPL35A, RPUSD4, CCNK, RNASEH2B, AK2, SNORA33, LOXL3, ZNG1F, RRM2, CENPU, KMT5A, SNHG15, TOP2A, EXOSC1, SLC12A6, POLA2, SRPRA, CDCA4, CCDC59, ATP5MG, DARS2, COA4,
TMEM126B, TEX9, FARSB, RDM1, CHD2, ERMARD, POLE3, LOC554249, ACBD6, ATAD1, HSP90AA1, RFC3, FAR1, IQCB1, MRPL11, RPIA, ARF2P, SFXN1, STAC2, ACP7, KCNAB2, CCNG1, KIF2A, ASNS, EIF4E,
NDUFA8, TOMM7, RPS14, SNORD80, PCLAF, RFC4, BEND3P3, LINC00467, PTEN, TTC41P, ARL6IP4, NDUFA12, PSMG2, NQO1, ZNF839, SLC7A5P1, THG1L, TMEM40, OSGEPL1, RNU7-1, ATP5F1B, COQ9, PSMC3IP, CDCA3, SNRPD1,
HMGN1, KAT7, TPI1, BORA, KLF4, MIF4GD, UCHL5, MIR573, RCC1, CEP57, PLCXD1, UBAC2, NOB1, RPS3, NUP107, COQ3, RBMXL1, SMG7, RPL35, HMMR, KIAA1143, CCNA2, ATP6V1A, ATP5F1D, C12orf43,
GGCT, EIPR1, EXO1, ASF1B, PLK1, ATXN2, ATAD5, ZNF367, MRPS14, ALAS1, NUDCD2, EEF1E1, SNORA2C, PRELID3A, FAU, METTL2A, CDC45, ZWINT, CHAMP1, RAD51C, DHX40, TPT1, LSM6, HMGN2, PYCR2,
SLFN5, ZNF519, TRIAP1, SLC25A25, FAM87B, GRSF1, IARS1, DTL, ZNF207, MED27, DET1, ATG7, MRPL39, CLEC4A, HASPIN, UQCRBP1, STX18-AS1, DONSON, SLBP, SPIN2A, DCUN1D5, PCID2, MAFG, FBXO22-AS1, LOC100131347,
MDH1, FAM76B, SETMAR, CKAP2, TUBA1A, BRIX1, B3GNT5, RCCD1, LYAR, ZNF761, BTNL9, MTREX, LOC100507412, RFWD3, MLX, UNG, ATRIP, MATR3, CDCA7, MCM10, UBAC1, SYCE1L, TRAP1
